Organism: Macaca mulatta
Source: Gene Ontology annotations
Aspect: biological process
Evidence codes: IBA biological aspect of ancestor; IEA electronic annotation

Genes annotated directly (1):
- AMH (anti-Mullerian hormone): involved in, IEA

Genes annotated directly: involved in, IBA (5):
- DMRTB1 (DMRT like family B with proline rich C-terminal 1)
- DMRTA2 (DMRT like family A2)
- DMRT1 (doublesex and mab-3 related transcription factor 1)
- DMRTA1 (DMRT like family A1)
- DMRT2 (doublesex and mab-3 related transcription factor 2)

Further genes annotated to more specific terms (93):
- SOX9 (SRY-box transcription factor 9)
- CHD7 (chromodomain helicase DNA binding protein 7)
- COL9A3 (collagen type IX alpha 3 chain)
- ZFP42 (ZFP42 zinc finger protein)
- LSM14B (LSM family member 14B)
- TGFB2 (transforming growth factor beta 2)
- DNAAF11 (dynein axonemal assembly factor 11)
- TNFAIP6 (TNF alpha induced protein 6)
- FSHR (follicle stimulating hormone receptor)
- GATA4 (GATA binding protein 4)
- ADAM20 (ADAM metallopeptidase domain 20)
- EIF2B5 (eukaryotic translation initiation factor 2B subunit epsilon)
- NKX3-1 (NK3 homeobox 1)
- LOC709999 (disintegrin and metalloproteinase domain-containing protein 1a-like)
- ADAM18 (ADAM metallopeptidase domain 18)
- ADGRG1 (adhesion G protein-coupled receptor G1)
- CYP19A1 (cytochrome P450 family 19 subfamily A member 1)
- NR5A1 (nuclear receptor subfamily 5 group A member 1)
- INHBA (inhibin subunit beta A)
- GATA3 (GATA binding protein 3)
- SLIT2 (slit guidance ligand 2)
- EIF2B4 (eukaryotic translation initiation factor 2B subunit delta)
- WNT2B (Wnt family member 2B)
- CBX2 (chromobox 2)
- ADAM1 (a disintegrin and metalloproteinase domain 1)
- NIPBL (NIPBL cohesin loading factor)
- FGF8 (fibroblast growth factor 8)
- FGF9 (fibroblast growth factor 9)
- RBP4 (retinol binding protein 4)
- REN (renin)
- LHCGR (luteinizing hormone/choriogonadotropin receptor)
- FSHB (follicle stimulating hormone subunit beta)
- KIT (KIT proto-oncogene, receptor tyrosine kinase)
- EIF2B2 (eukaryotic translation initiation factor 2B subunit beta)
- LOC713573 (disintegrin and metalloproteinase domain-containing protein 21-like)
- TIFAB (TIFA inhibitor)
- AKAP8 (A-kinase anchoring protein 8)
- TFAP2C (transcription factor AP-2 gamma)
- A0A1D5QP04
- AR (androgen receptor)
- SALL1 (spalt like transcription factor 1)
- STRA6 (signaling receptor and transporter of retinol STRA6)
- CEBPB (CCAAT enhancer binding protein beta)
- NR2F2 (nuclear receptor subfamily 2 group F member 2)
- GJA1 (gap junction protein alpha 1)
- LRP2 (LDL receptor related protein 2)
- A0A5F7ZIX6
- LHFPL2 (LHFPL tetraspan subfamily member 2)
- ADAM30 (ADAM metallopeptidase domain 30)
- IRX5 (iroquois homeobox 5)
- ACE (angiotensin I converting enzyme)
- PKD1 (polycystin 1, transient receptor potential channel interacting)
- LOC711440 (aldo-keto reductase family 1 member C3)
- GATA1 (GATA binding protein 1)
- GATA6 (GATA binding protein 6)
- NPR2 (natriuretic peptide receptor 2)
- LOC114679594 (disintegrin and metalloproteinase domain-containing protein 20-like)
- IRF2BPL (interferon regulatory factor 2 binding protein like)
- WT1 (WT1 transcription factor)
- NEUROG1 (neurogenin 1)
- TBX3 (T-box transcription factor 3)
- NR0B1 (nuclear receptor subfamily 0 group B member 1)
- BMPR1B (bone morphogenetic protein receptor type 1B)
- TEX19 (testis expressed 19)
- ADAM2 (ADAM metallopeptidase domain 2)
- QSOX2 (quiescin sulfhydryl oxidase 2)
- PTPN11 (protein tyrosine phosphatase non-receptor type 11)
- FOXL2 (forkhead box L2)
- ADAM21 (ADAM metallopeptidase domain 21)
- WNT4 (Wnt family member 4)
- SRD5A2 (steroid 5 alpha-reductase 2)
- SRD5A1 (steroid 5 alpha-reductase 1)
- CGB8 (chorionic gonadotropin, beta polypeptide 8)
- ING2 (inhibitor of growth family member 2)
- SLIT3 (slit guidance ligand 3)
- C18H18orf63 (chromosome 18 C18orf63 homolog)
- SIX4 (SIX homeobox 4)
- WNT5A (Wnt family member 5A)
- NRIP1 (nuclear receptor interacting protein 1)
- CCDC182 (coiled-coil domain containing 182)
- SOD1 (superoxide dismutase 1)
- NUP107 (nucleoporin 107)
- LHB (luteinizing hormone subunit beta)
- ADAM29 (ADAM metallopeptidase domain 29)
- LOC114674119 (choriogonadotropin subunit beta)
- RARA (retinoic acid receptor alpha)
- ZNF830 (zinc finger protein 830)
- LOC713632 (disintegrin and metalloproteinase domain-containing protein 20-like)
- FOXF2 (forkhead box F2)
- KITLG (KIT ligand)
- LHX1 (LIM homeobox 1)
- HYAL3 (hyaluronidase 3)
- NPPC (natriuretic peptide C)

GO term: sex differentiation
The establishment of the sex of an organism by physical differentiation.
Identifier: GO:0007548
Parent terms: is a developmental process involved in reproduction
Child terms with annotated genes: development of animal secondary sexual characteristics (1); development of primary sexual characteristics (82); female sex differentiation (41); male sex differentiation (53); genitalia development (14)
